microRNA set: telomere maintenance via telomere lengthening
Species: Homo sapiens
Database: miEAA, miRPathDB GO Biological process mature

microRNAs (13):
- hsa-miR-100-5p
- hsa-miR-101-3p
- hsa-miR-1296-5p
- hsa-miR-186-5p
- hsa-miR-221-3p
- hsa-miR-331-3p
- hsa-miR-378a-3p
- hsa-miR-4641
- hsa-miR-4747-3p
- hsa-miR-550a-3p
- hsa-miR-572
- hsa-miR-615-3p
- hsa-miR-625-3p
